# RNA cap binding (GO:0000339)

Organism: Drosophila melanogaster
Source: FlyEnrichr library GO Molecular Function 2018
Set type: genes annotated to a Gene Ontology molecular function

Genes (15):
Cbp20, Cbp80, CG7907, Cyfip, Dcps, eIF4E1, eIF4E3, eIF4E4, eIF4E5, eIF4E6, eIF4E7, eIF4EHP, eIF4G1, eIF4G2, LSm1
